# FOXH1 (forkhead box H1)

Organism: Homo sapiens
Source: ChEA3 tissue library, skin
Content: genes co-expressed with the factor in samples of this tissue

Co-expressed genes (300):
RP11-277B15.1, CHRNE, THAP12P9, RPL12P35, SSX5, AC011933.2, MTND1P8, RPL13P, METTL21EP, RPL10AP5, RP11-382N13.1, MTCO2P12, SH2D7, RP11-542C16.2, EIF2S2P2, RPL36A-HNRNPH2, RPL36AP39, BRICD5, AC079776.4, RP3-507I15.1, ANKRD19P, RPL30P14, BAIAP3, RP1-37E16.12, RPL13AP3,
OR2A25, RPL12P19, RP11-50D9.1, TBC1D3I, CMTM7, RPSAP17, CTD-2192J16.22, RP11-8J23.1, SMIM2, RP11-51L5.2, SP5, RPL12P32, BEGAIN, PIPSL, YBX1P2, PSORS1C1, HNRNPA3P4, MTND6P4, EIF2S2P5, RP11-96L14.7, FAM110A, P2RY11, RPS19P1, RP11-692M12.5, SEZ6L2,
RPL12P10, MTND5P11, LDLRAD2, MT-ND6, MXD3, RPL10AP6, HMGN1P36, RP11-364L4.1, PLD4, FAM25EP, SLCO1A2, GDPD3, DND1, CAPN12, NKPD1, SURF2, RP11-350E12.6, RPL23AP59, RP11-324J13.1, DGCR6, HTR7, TM7SF2, CCDC107, RP11-392P7.1, ARG2,
EIF2S2P4, CATSPERH, AC010153.3, B3GNT4, RPL14, AC016739.2, ARPC5L, EMILIN3, SMPDL3B, FETUB, IGLON5, TREX2, GP1BB, EPHA1, ZSCAN10, CLDN6, HMGB1P42, CBARP, ALPL, GAL3ST3, ZNF3, COL26A1, MTCO1P2, ATG10, SLC7A3,
MTND6P3, YBX1P1, RPL5P22, CD200, RP11-22C11.1, ARL5C, CCDC92B, FSCN3, VRTN, HRH3, CNMD, GALNT17, SYT6, PLTP, SYT3, LY6L, RPS15AP25, JPH4, PODXL, RPS24, DDTL, HNRNPA3P6, FGFR4, KIF1A, C13orf42,
LRFN2, PMFBP1, CHST4, GRIK5, BOLA2, RBPMS2, PABPC1L2B, ZIC3, PRKCG, GALT, YBX2, KNOP1, KLK8, MMP24, GPC2, MT1G, FAM25A, UGT3A2, LHFPL4, TMEFF1, RP11-461G12.2, CENPVL1, RP11-141O19.1, ZIC2, RP11-574K11.31,
GPC4, PLPPR3, GABRB3, CCDC74BP1, LINGO1, CYP2S1, LCE3D, SCNN1A, ATP1A2, CHST13, HES3, QTGAL, PHC1, PDZD4, RPL12P12, C19orf84, HTR1A, LRRN1, ATP1A3, RP11-392E22.3, UNC5D, EME2, CHST8, PROKR1, ECEL1P1,
UCMA, SLC16A1, RP1-302G2.5, TERF1, DPEP3, EPHA8, N4BP3, OTX2, FAM43A, NMRK2, ZBTB7A, JPH3, ZDHHC22, DNAJB5, RPL23AP17, CNTNAP2, CRIPTO, GH2, CACNG5, KLHDC7A, SCN4A, KIRREL2, B3GNT7, KLRG2, NLGN4X,
ZDHHC19, GDF3, CAMKV, NDUFS5, RCOR2, LAPTM4B, OR7E160P, LPAR2, TMEM82, CACNA2D2, PDE9A, JARID2, FAM163B, SLC2A3, PALM3, ADD2, RP11-566H16.1, PDCD5P1, NTF4, ITLN2, PHC1P1, TUNAR, PTPN5, AC004938.5, MSX2P1,
SYNDIG1L, LARGE2, DLEC1, PRR36, AASS, TAFA4, PDYN, ADCY5, BHLHA9, LRRK1, MFSD6L, RIMS4, FBRSL1, USP44, TMEM92, MRPS16, GLDC, TUBBP5, LCE1E, IGSF1, ENTREP2, FRAS1, NKAIN1, FIMP1, CENPVL3,
LARP7, GRID2, MOGS, PROM1, RPL39L, PIPOX, APELA, CGN, IGFBP2, COX5A, SNRPN, HCN4, IER2, NNAT, MAGEL2, NLGN3, SEPHS1, ANKRD24, GRIN2D, PHF21B, PRDM14, HHLA1, FEZF1, RAD9A, YPEL1,
THTPA, SDCBP2, TNNI3, CRYGEP, EPHX3, ARID3B, CHKB-CPT1B, RP11-255I10.1, LRRC75B, VASH2, CTD-2061E19.1, KDR, OR4A19P, UTF1, UNC13A, ADGRL1, PLA2G3, RP11-372E1.7, RP11-778J16.2, ZFP42, RP11-284L19.1, LL0XNC01-16G2.1, TMEM132B, SYT2, RP11-691N7.6
